Organism: Homo sapiens
Source: KEA3, PIPs library
Content: binding partners predicted by PIPs

Interacting proteins (69):
MET PPFIA3 EPHA7 EFNB2 IFRD2 PAK5 SYN1 NHERF2 ZAP70 KLK3 STIM2 PDGFRB BCAR1 CSK RET C1QTNF4 SH2D2A PHC3 EPHA2 LCP2 WIPF1 HCK PHC2 EPHB3 PIK3R2
RASA1 FGR RIPK1 WAS EPHB6 EFNA5 SOS1 SYK KIT IL15RA EPHA5 PTPRB EFNB1 PKN3 CBLB NCK2 EPHA4 CBLC EFNB3 TIAM1 SRC MST1R ZP3 EPHB1 EFNA4
ADGRE2 EPHA1 EFNA1 CRK EFNA3 CBL CTTN WASL EPHA8 SHC3 BCR PTK2B KDR EPHB4 EFNA2 CDC7 INSL3 CSF1R ABL1

Kinase: EPHB2 (EPH receptor B2)
